Organism: Homo sapiens
Source: miEAA, miRPathDB GO Cellular component mature

microRNAs (3):
hsa-miR-331-3p, hsa-miR-155-5p, hsa-miR-100-5p

microRNA set: aminoacyl-tRNA synthetase multienzyme complex
